# GO0000421 autophagic vacuole membrane

Organism: Homo sapiens
Source: miEAA, miRWalk GO mature

microRNAs (23):
hsa-miR-210-3p, hsa-let-7a-5p, hsa-miR-215-5p, hsa-miR-16-5p, hsa-miR-26b-5p, hsa-miR-1-3p, hsa-miR-204-5p, hsa-miR-107, hsa-miR-196a-5p, hsa-miR-103a-3p, hsa-miR-122-5p, hsa-miR-335-5p, hsa-miR-615-3p, hsa-miR-30a-5p, hsa-miR-484, hsa-miR-92a-3p, hsa-miR-192-5p, hsa-miR-296-3p, hsa-miR-25-3p, hsa-miR-188-3p, hsa-let-7b-5p, hsa-miR-505-5p, hsa-miR-98-5p
